# LINC02447

Organism: Homo sapiens
Source: Enrichr library lncHUB lncRNA Co-Expression
Set type: genes whose expression correlates most with the named gene across public RNA-seq samples
Resource: https://amp.pharm.mssm.edu/lnchub/

Genes (100):
- FKBP2 (FKBP prolyl isomerase 2)
- DBP (D-box binding PAR bZIP transcription factor)
- TMEM205 (transmembrane protein 205)
- PTGR2 (prostaglandin reductase 2)
- ISCU (iron-sulfur cluster assembly enzyme)
- ABHD14A (abhydrolase domain containing 14A)
- UBXN6 (UBX domain protein 6)
- PIGH (phosphatidylinositol glycan anchor biosynthesis class H)
- FMC1 (formation of mitochondrial complex V assembly factor 1)
- SLC5A2 (solute carrier family 5 member 2)
- IMMP2L (inner mitochondrial membrane peptidase subunit 2)
- NDUFAF3 (NADH:ubiquinone oxidoreductase complex assembly factor 3)
- CDNF (cerebral dopamine neurotrophic factor)
- TMEM115 (transmembrane protein 115)
- ISCA2 (iron-sulfur cluster assembly 2)
- CBX7 (chromobox 7)
- SERGEF (secretion regulating guanine nucleotide exchange factor)
- BEX2 (brain expressed X-linked 2)
- TMEM129 (transmembrane protein 129, E3 ubiquitin ligase)
- SLC25A38 (solute carrier family 25 member 38)
- SAT2 (spermidine/spermine N1-acetyltransferase family member 2)
- DNAJC30 (DnaJ heat shock protein family (Hsp40) member C30)
- PIGP (phosphatidylinositol glycan anchor biosynthesis class P)
- SMIM1 (small integral membrane protein 1 (Vel blood group))
- CPQ (carboxypeptidase Q)
- PEBP1 (phosphatidylethanolamine binding protein 1)
- DNAJC28 (DnaJ heat shock protein family (Hsp40) member C28)
- INO80B-WBP1 (INO80B-WBP1 readthrough (NMD candidate))
- SNRPN (small nuclear ribonucleoprotein polypeptide N)
- C10orf143 (chromosome 10 open reading frame 143)
- CCDC28A (coiled-coil domain containing 28A)
- LRMDA (leucine rich melanocyte differentiation associated)
- CFAP68 (cilia and flagella associated protein 68)
- GATD3B
- TMED4 (transmembrane p24 trafficking protein 4)
- EIF4EBP3 (eukaryotic translation initiation factor 4E binding protein 3)
- NDUFA5 (NADH:ubiquinone oxidoreductase subunit A5)
- REEP5 (receptor accessory protein 5)
- BORCS7 (BLOC-1 related complex subunit 7)
- TEX264 (testis expressed 264, ER-phagy receptor)
- IFTAP (intraflagellar transport associated protein)
- TZMP1 (transition zone microprotein 1)
- GABARAP (GABA type A receptor-associated protein)
- SLC25A42 (solute carrier family 25 member 42)
- ZBED11 (zinc finger BED-type containing 11)
- B9D1 (B9 domain containing 1)
- SURF1 (SURF1 cytochrome c oxidase assembly factor)
- CAMK1 (calcium/calmodulin dependent protein kinase I)
- CYB5D2 (cytochrome b5 domain containing 2)
- SERINC4 (serine incorporator 4)
- CCDC159 (coiled-coil domain containing 159)
- MRPL40 (mitochondrial ribosomal protein L40)
- CERS4 (ceramide synthase 4)
- PHF1 (PHD finger protein 1)
- DHRS12 (dehydrogenase/reductase 12)
- ARIH2OS (ARIH2 opposite strand lncRNA)
- ZMYND12 (zinc finger MYND-type containing 12)
- ABHD14B (abhydrolase domain containing 14B)
- ZNF582 (zinc finger protein 582)
- TCTA (T cell leukemia translocation altered)
- LYRM9 (LYR motif containing 9)
- PNPLA4 (patatin like domain 4, phospholipase and triacylglycerol lipase)
- TMEM42 (transmembrane protein 42)
- HSD17B8 (hydroxysteroid 17-beta dehydrogenase 8)
- MTFR1L (mitochondrial fission regulator 1 like)
- IVD (isovaleryl-CoA dehydrogenase)
- SCRN2 (secernin 2)
- NDFIP1 (Nedd4 family interacting protein 1)
- MDP1 (magnesium dependent phosphatase 1)
- ZCWPW2 (zinc finger CW-type and PWWP domain containing 2)
- KLHDC9 (kelch domain containing 9)
- FIS1 (fission, mitochondrial 1)
- CUTA (cutA divalent cation tolerance homolog)
- NDUFB1 (NADH:ubiquinone oxidoreductase subunit B1)
- UQCC5 (ubiquinol-cytochrome c reductase complex assembly factor 5)
- ALKBH7 (alkB homolog 7, RNA demethylase)
- SNTA1 (syntrophin alpha 1)
- WBP1 (WW domain binding protein 1)
- FAM218A (family with sequence similarity 218 member A)
- ECI1 (enoyl-CoA delta isomerase 1)
- SMIM11 (small integral membrane protein 11)
- ZNF599 (zinc finger protein 599)
- FBXL9P (F-box and leucine rich repeat protein 9, pseudogene)
- C11orf71 (chromosome 11 open reading frame 71)
- SMDT1 (single-pass membrane protein with aspartate rich tail 1)
- XPA (XPA, DNA damage recognition and repair factor)
- DNAJC4 (DnaJ heat shock protein family (Hsp40) member C4)
- SNURF (SNRPN upstream open reading frame)
- CRELD1 (CRELD disulfide isomerase 1)
- TIGD6 (tigger transposable element derived 6)
- AUH (AU RNA binding methylglutaconyl-CoA hydratase)
- SMIM7 (small integral membrane protein 7)
- SWI5 (SWI5 homologous recombination repair protein)
- ZNF540 (zinc finger protein 540)
- SMIM11B
- TXNDC15 (thioredoxin domain containing 15)
- NDUFV3 (NADH:ubiquinone oxidoreductase subunit V3)
- ELAC1 (elaC ribonuclease Z 1)
- USP51 (ubiquitin specific peptidase 51)
- DGCR6L (DiGeorge syndrome critical region gene 6 like)
